phospholipid scramblase activity
Bos taurus, Gene Ontology annotations

Catalysis of the movement of phospholipids from one membrane bilayer leaflet to the other, by an ATP-independent mechanism.

Identifier: GO:0017128
Parent terms: is a intramembrane lipid carrier activity
Aspect: molecular function
Evidence codes: IBA biological aspect of ancestor; IEA electronic annotation; ISS sequence or structural similarity

Genes annotated directly (11):
- ANO3 (anoctamin 3): enables, IBA
- ANO4 (anoctamin 4): enables, IBA
- ATG9A (autophagy related 9A): enables, IEA; ISS (has input 1,2-diacyl-sn-glycero-3-phosphocholine; has input 3-sn-phosphatidyl-L-serine(1-); has input 1,2-diacyl-sn-glycero-3-phosphoethanolamine zwitterion; part of phospholipid translocation; positively regulates autophagosome assembly); ISS (has input 1,2-diacyl-sn-glycero-3-phosphocholine; has input 1,2-diacyl-sn-glycero-3-phosphoethanolamine zwitterion; has input 3-sn-phosphatidyl-L-serine(1-); positively regulates autophagosome assembly; part of phospholipid translocation); IBA
- ATG9B (autophagy related 9B): enables, IBA
- CLPTM1L (CLPTM1 like): enables, IEA; ISS
- PLSCR1 (phospholipid scramblase 1): enables, IEA; IBA
- PLSCR2 (phospholipid scramblase 1): enables, IEA; ISS (has input 1,2-diacyl-sn-glycero-3-phosphocholine); IBA
- PLSCR5 (phospholipid scramblase family member 5): enables, IEA; IBA
- SERINC2 (serine incorporator 2): enables, ISS
- SERINC3 (serine incorporator 3): enables, ISS
- VMP1 (vacuole membrane protein 1): enables, ISS (has input 1,2-diacyl-sn-glycero-3-phosphocholine; has input 1,2-diacyl-sn-glycero-3-phosphoethanolamine zwitterion; part of phospholipid translocation; positively regulates autophagosome assembly); IBA; IEA

Genes annotated directly: enables, IEA (5):
- PLSCR3 (phospholipid scramblase 3)
- PLSCR4 (phospholipid scramblase 4)
- TMEM63B (transmembrane protein 63B)
- VDAC2 (voltage dependent anion channel 2)
- XKR8 (XK related 8)
